Organism: Xenopus laevis
Source: Gene Ontology annotations
Aspect: molecular function
Evidence codes: IEA electronic annotation

Genes annotated directly (1):
- pgm3.L (phosphoglucomutase 3 L homeolog): enables, IEA

GO term: phosphoacetylglucosamine mutase activity
Catalysis of the reaction: N-acetyl-alpha-D-glucosamine 1-phosphate = N-acetyl-D-glucosamine 6-phosphate.
Identifier: GO:0004610
Parent terms: is a intramolecular phosphotransferase activity
